Organism: Xenopus laevis
Source: Gene Ontology annotations
Aspect: molecular function
Evidence codes: IEA electronic annotation

Genes annotated directly (2):
- nipbl.L: enables, IEA
- nipbl.S: enables, IEA

GO term: cohesin loader activity
Facilitating a conformational change to load a cohesin complex around sister chromatids.
Identifier: GO:0061775
Synonyms: cohesin loading activity
Parent terms: is a catalytic activity, acting on DNA
